# PMC6042247-NIHMS966841-supplement-Sup Table 2.xlsx-Gene Sets-NEUROG3 NEUROG3

Organism: Homo sapiens
Source: Enrichr library Rummagene transcription factors
Set type: gene sets mined from supplementary tables of open-access papers
Resource: https://rummagene.com/

Genes (55):
ABHD2 ANK1 ANXA13 ARF1 ARG1 ATP8B1 ATXN1 BMPR1A C3AR1 CCT6B CDC42EP1 CDCA3 CENPF CEP250 CSRP3 DECR1 EGLN3 ETS2 FADS2 FDXR GADD45A GAMT GLRX2 GTF2B HAO2
HIPK2 HRAS HSPD1 ICAM1 IL17RB IL33 IL4 INHBA KHSRP LAP3 LGALS3BP MGLL MUC2 MYD88 NCOR2 NDUFA1 NUDT21 PDGFA PIPOX PPARD SLC1A2 SP110 SSBP1 SYT13 TAGLN
TAP1 TFF1 THY1 TIMP1 TPI1

Study: PMC6042247
